Human gammaherpesvirus 8 K4.1 (gene: K4.1)
Homo sapiens, Enrichr library Virus-Host PPI P-HIPSTer 2020

Set type: human proteins that interact, or are predicted to interact, with a virus or viral protein
Resource: http://phipster.org/

Genes (137):
EVL CBX4 GSK3B CCL3 MEX3C PF4 CXCL8 RHOA KIR3DS1 CD8A CTNNB1 VSTM2B DTX3 HSPA5 FMNL1 ITGA4 NEDD9 SUMO1 CCL3L1 TREML2 ARHGAP32 LILRB1 CXCL13 VPREB3 SRPK2
CXCL2 TRIM28 PALLD LILRB2 NFATC4 DIDO1 ENAH CX3CL1 VCAM1 FASLG CCL8 CCL23 EP300 MSN PTGES3 CD2AP USP19 TREM2 TRB PSMD4 KDM6B CSNK2A1 DIAPH3 CCL5 RRAS
FLT1 ELAVL1 RAB5A CCL17 TARS1 NPM1 CCL15 CCL24 DAAM1 PFAS CCL21 IGSF8 CCL7 EZR SRC BAG3 CCL22 ITSN1 YLPM1 XCL2 STMN4 CCL2 GRAPL RBM15 HSP90AA1
RAPH1 CCL1 SNX17 ARRB2 PPBP TRGV3 CCL18 CCL4 CXCL1 CXCL9 TP53 CXCL6 GRB2 CCL14 MPZ CXCL12 ISG15 SCN2B PDE4D SUV39H2 VSIG1 SCN3B CDK2 BRCA1 CD4
NEDD8 CXCL3 CCL28 VSTM4 WASF1 FN1 CD79B CCL11 RPS4X SQSTM1 FYB1 NAF1 UBC SIGLEC15 STAT1 CCL16 CCL26 CCL4L1 PF4V1 CD7 CCL13 CCL19 FLT4 FBXO11 CCL27
CCL25 TIMD4 B2M CXCL5 STAT3 ARHGEF11 TTN ARHGEF4 MPZL3 DIAPH1 VARS1 UBD
